Organism: Homo sapiens
Source: Harmonizome dataset HuGE Navigator Gene-Phenotype Associations
Set type: phenotype
Association: gene-phenotype associations by automated GWAS curation
Measurement: genetic association by text-mining

Genes (302):
A2M, ABCB11, ACE, ACKR2, ADA, ADAR, ADIPOQ, ADIPOR1, ADIPOR2, AGT, AGTR1, ALDH2, AP3S2, APOB, APOC1, APOC3, APOE, AQP2, AXIN1, AZIN1, BCL2, BDNF, BID, BRAF, C5,
CASP10, CASP5, CASP8, CAT, CCL2, CCL3L1, CCL5, CCND2, CCR2, CCR5, CD109, CD14, CD209, CEP164, CFLAR, CHI3L1, CLEC4M, CNR2, CPT1A, CRHR2, CTLA4, CTNNB1, CX3CR1, CXCL1, CXCL10,
CXCL12, CXCL14, CXCL8, CYBA, CYP1A1, CYP1A2, CYP27B1, CYP2C19, CYP2D6, CYP2E1, CYP2R1, CYP3A4, DDRGK1, DDX5, DEPDC5, DHCR7, DNAAF9, DRD4, EGF, EIF2AK2, EPHX1, EPO, ERCC2, F2, F5,
FADD, FAS, FASLG, FCAR, FCGR3A, FCGR3B, FGF1, FZD4, GALNT8, GC, GFRA1, GNB1, GP1BA, GPX1, GSTM1, GSTP1, GSTT1, HAVCR1, HBB, HCP5, HDAC2, HDAC3, HDAC5, HFE, HLA-A,
HLA-B, HLA-C, HLA-DPA1, HLA-DPB1, HLA-DQA1, HLA-DQB1, HLA-DRB1, HLA-DRB3, HMOX1, HP, HRAS, HSPA1B, HSPA1L, HSPA5, HTR1A, ICAM1, IDO1, IFI44, IFIT1, IFNA1, IFNA17, IFNAR1, IFNAR2, IFNG, IFNGR1,
IFNGR2, IFNL2, IFNL3, IFNL4, IFNLR1, IL10, IL10RA, IL10RB, IL12A, IL12B, IL16, IL17A, IL18, IL19, IL1A, IL1B, IL1RN, IL2, IL20, IL21R, IL24, IL27, IL4, IL4R, IL6,
IRF1, IRF2, IRF3, IRF7, IRF8, IRF9, ITGA2, ITGA2B, ITGB3, ITPA, JAK1, KIR2DL1, KIR2DL2, KIR2DL3, KIR2DL4, KIR2DL5A, KIR2DL5B, KIR2DP1, KIR2DS1, KIR2DS2, KIR2DS3, KIR2DS4, KIR2DS5, KIR3DL1, KIR3DL2,
KIR3DL3, KIR3DP1, KIR3DS1, KLF6, KRAS, KRT8, LDLR, LEPR, LTA, LTBP1, LTBP2, LTBP3, LTBP4, MAPKAPK3, MASP2, MAVS, MBL2, MCL1, MDM2, MICA, MIR196A2, MLEC, MMP1, MMP10, MMP11,
MMP12, MMP13, MMP14, MMP15, MMP16, MMP17, MMP2, MMP24, MMP25, MMP3, MMP7, MMP8, MMP9, MPO, MTHFR, MTTP, MX1, NFE2L2, NFKB1, NOS2, NOS3, NR1H4, NRAS, OAS1, OAS2,
OAS3, OASL, PDCD1, PLA2G4A, PNPLA3, POLG2, PON1, PPARA, PPARG, PPARGC1A, PSMB8, PSMB9, PTEN, PTGS2, PWAR1, RAD23B, RIGI, RNASEK, RNASEL, SERPINA1, SERPINE1, SFRP1, SFRP2, SLC11A1, SLC28A2,
SLC28A3, SLC29A1, SLC29A2, SLC30A8, SLC40A1, SLC6A4, SMOC1, SOCS3, SOD2, SOST, SPP1, STAT1, STAT2, STAT6, STXBP5L, TAP1, TAP2, TBX3, TCF7L2, TFR2, TFRC, TGFB1, TGFB2, TGFB3, TGFBR1,
TGFBR2, TGFBR3, TGFBRAP1, TIMP1, TIMP2, TIMP3, TIMP4, TLR2, TLR3, TLR4, TLR7, TLR9, TNF, TNFRSF10A, TNFRSF10B, TNFRSF1A, TNFSF10, TOMM40, TP53, TPH2, TRPM5, TYK2, UGT1A1, VDR, WNT5A,
XRCC1, XRCC3

Gene list: Hepatitis C, Chronic
